Organism: Xenopus laevis
Source: Alliance of Genome Resources disease annotations
Evidence codes: IEA electronic annotation

Associated genes (1):
- pex6.S (peroxisomal biogenesis factor 6 S homeolog): implicated via orthology, IEA based on PEX6 (Hsa)

Disease: peroxisome biogenesis disorder 4B
A peroxisomal biogenesis disorder that is characterized by the overlapping phenotypes of neonatal adrenoleukodystrophy and infantile Refsum disease and that has material basis in homozygous or compound heterozygous mutation in the PEX6 gene on chromosome 6p21.1, or overexpression of a heterozygous mutation in PEX6 due to allelic expression imbalance resulting from a polymorphism on the mutant allele in the PEX6 3-prime UTR.
Identifier: DOID:0081433
Synonyms: PBD4B; SCABD1; spinocerebellar ataxia with blindness and deafness 1
Parent terms: is a autosomal dominant disease; is a autosomal recessive disease; is a peroxisomal biogenesis disorder
